Organism: Homo sapiens
Source: Harmonizome dataset Rummagene Transcription Factor Associations 2026
Set type: transcription factor
Association: gene-transcription factor associations from automated text-mining of biomedical literature
Measurement: association by text-mining

Genes (41):
- USP1 (ubiquitin specific peptidase 1)
- USP12 (ubiquitin specific peptidase 12)
- USP14 (ubiquitin specific peptidase 14)
- USP15 (ubiquitin specific peptidase 15)
- USP33 (ubiquitin specific peptidase 33)
- USP42 (ubiquitin specific peptidase 42)
- VAV1 (vav guanine nucleotide exchange factor 1)
- VAV3 (vav guanine nucleotide exchange factor 3)
- VCP (valosin containing protein)
- VEZF1 (vascular endothelial zinc finger 1)
- VEZT (vezatin, adherens junctions transmembrane protein)
- VIM (vimentin)
- VMP1 (vacuole membrane protein 1)
- VPS16 (VPS16 core subunit of CORVET and HOPS complexes)
- VPS36 (vacuolar protein sorting 36 homolog)
- VPS37A (VPS37A subunit of ESCRT-I)
- VPS37C (VPS37C subunit of ESCRT-I)
- VPS45 (vacuolar protein sorting 45 homolog)
- VPS50 (VPS50 subunit of EARP/GARPII complex)
- VPS53 (VPS53 subunit of GARP complex)
- VPS54 (VPS54 subunit of GARP complex)
- VPS9D1 (VPS9 domain containing 1)
- VRK2 (VRK serine/threonine kinase 2)
- VTA1 (vesicle trafficking 1)
- VWA1 (von Willebrand factor A domain containing 1)
- WAC (WW domain containing adaptor with coiled-coil)
- WASL (WASP like actin nucleation promoting factor)
- WBP4 (WW domain binding protein 4)
- WDR24 (WD repeat domain 24)
- WDR26 (WD repeat domain 26)
- WDR44 (WD repeat domain 44)
- WDR49 (WD repeat domain 49)
- WDR83 (WD repeat domain 83)
- WDR89 (WD repeat domain 89)
- WIPI1 (WD repeat domain, phosphoinositide interacting 1)
- WIZ (WIZ zinc finger)
- WNK1 (WNK lysine deficient protein kinase 1)
- WNT9B (Wnt family member 9B)
- WSCD1 (WSC domain sialate O sulfotransferase 1)
- WWP1 (WW domain containing E3 ubiquitin protein ligase 1)
- XIRP2 (xin actin binding repeat containing 2)

Gene set: PMC12211054-spectrum.00100-25-s0002.pdf-57-USF2_USF2
Study: PMC12211054
